Organism: Gallus gallus
Source: Gene Ontology annotations
Aspect: cellular component
Evidence codes: IBA biological aspect of ancestor

Genes annotated directly (3):
- LSM1 (LSM1 homolog, mRNA degradation associated): part of, IBA
- LSM5 (LSM5 homolog, U6 small nuclear RNA and mRNA degradation associated): part of, IBA
- LSM3 (LSM3 homolog, U6 small nuclear RNA and mRNA degradation associated): part of, IBA

GO term: Lsm1-7-Pat1 complex
A conserved, heteroheptameric, cytoplasmic protein complex composed of Lsm1, Lsm2, Lsm3, Lsm4, Lsm5, Lsm6, Lsm7, and Pat1, or orthologs thereof, that shows a strong binding preference for oligoadenylated RNAs over polyadenylated RNAs. May bind further associated proteins. Facilitates the deadenylation-dependent decapping of mRNA in the P-body thereby regulating mRNA decay and subsequent degradation by the 5' to 3' pathway.
Identifier: GO:1990726
Parent terms: is a Sm-like protein family complex
